# dilated cardiomyopathy 1O

Organism: Danio rerio
Source: Alliance of Genome Resources disease annotations
Evidence codes: IEA electronic annotation

A dilated cardiomyopathy that has material basis in mutation in the ABCC9 gene on chromosome 12p12.1.

Associated genes (1):
- abcc9 (ATP binding cassette subfamily C member 9): implicated via orthology, IEA based on ABCC9 (Hsa)

Identifier: DOID:0110451
Synonyms: CMD1O; dilated cardiomyopathy with ventricular tachycardia
Parent terms: is a monogenic disease; is a dilated cardiomyopathy
